# negative regulation of neuron projection development

Organism: Mus musculus
Source: miEAA, miRPathDB GO Biological process mature

microRNAs (1):
- mmu-miR-3058-5p
